# Adaptor related protein complex 3 (AP3)

Organism: Homo sapiens
Source: HGNC gene groups

References: PMID:9151686.

Members (7):
AP3M1 AP3B1 AP3M2 AP3S2 AP3D1 AP3B2 AP3S1

Identifier: HGNC group 1673
Parent terms: subgroup of Adaptor related protein complexes (AP)
